Organism: Homo sapiens
Source: Rat Genome Database disease ontology annotations
Evidence codes: EXP inferred from experiment; IAGP association of genotype and phenotype; ISS sequence or structural similarity

Genes annotated directly (2):
- COL4A1 (collagen type IV alpha 1 chain): EXP from CTD PMID:23225343; IAGP from ClinVar; IAGP from ClinVar PMID:16159887; 12 more
- COL4A2 (collagen type IV alpha 2 chain): EXP from CTD; IAGP PMID:26708157

Further genes annotated to more specific terms (1):
- COL4A4 (collagen type IV alpha 4 chain)

Disease: porencephaly
A brain disease that is characterized by encephalomalacia and cystic brain lesions.
Identifier: DOID:0060263
Synonyms: ADT1P; congenital porencephaly; developmental porencephaly; encephaloclastic porencephaly; familial porencephalic white matter disease; Familial Porencephaly
Parent terms: is a microcephaly; is a Malformations of Cortical Development, Group III
Child terms with annotated genes: autosomal dominant brain small vessel disease 2A (2)
